Relations of Homo sapiens BPIFB3 in curated interaction databases, through Pathway Commons

BPIFB3 interacts with BPIFA1 (IntAct/BioGRID) [PMID 28514442]; EVX2 (IntAct/BioGRID) [PMID 32296183]; HK1 (BioGRID) [PMID 31536960]; NTAQ1 (IntAct/BioGRID) [PMID 32296183]; STAT1 (IntAct/BioGRID) [PMID 17353931].